GO term: negative regulation of epithelial cell proliferation involved in prostate gland development
Species: Homo sapiens
Database: Gene Ontology annotations
Description: Any process that decreases the rate, frequency or extent of epithelial cell proliferation that contributes to the progression of the prostate gland over time.
Identifier: GO:0060770
Parent terms: is a negative regulation of epithelial cell proliferation; is a negative regulation of developmental process; is a negative regulation of multicellular organismal process; is a regulation of epithelial cell proliferation involved in prostate gland development; is a negative regulation of reproductive process
Regulates: negatively regulates epithelial cell proliferation involved in prostate gland development
Aspect: biological process
Evidence codes: ISS sequence or structural similarity

Genes annotated directly (1):
- NKX3-1 (NK3 homeobox 1): involved in, ISS
